STAT5B (signal transducer and activator of transcription 5B)
Homo sapiens, ChEA3 tissue library, fibroblast

Content: genes co-expressed with the factor in samples of this tissue

Co-expressed genes (300):
APP, LLGL1, PEX5, CNOT12, PTK7, PBX2, ATP2A2, ARHGEF11, ATXN7L3, MTA1, FOXO4, OBSL1, SBNO2, TBC1D16, ABL1, CDC42BPB, ACIN1, MEGF8, MLLT6, RAB11FIP3, TRAF7, PLXNA1, KHNYN, ARHGEF25, CARM1,
DLST, EEF2, SRC, DAB2IP, CSNK1G2, BLTP2, KIRREL1, SREBF2, BAG6, UPF1, PKD1P1, CTDSP2, ZNF512B, SYMPK, PLCG1, GCN1, KDM2A, ZC3H7B, MED12, MAN2B1, NUMA1, SMG5, UBTF, TRRAP, DOCK1,
CMTR1, PTPRS, ADGRA2, DCHS1, EXOC7, INTS1, MLLT1, DAAM2, RAPGEF1, ADCY3, IFT140, OPLAH, WDR82, CHD3, CMTM4, SND1, GLYR1, FLNA, YAP1, SENP3, MRC2, GRK2, TTC7A, MINK1, AARS1,
LRP1, DAG1, RP11-958N24.1, MAPKAPK2, SRF, TCF20, LRP5, WDTC1, AXIN1, SH3GLB2, GPR107, CLSTN1, SNRNP70, USP19, PRRC2A, MID1IP1, MOGS, SLC35E2B, DLG4, LDB1, PKD1, PIP4K2B, C15orf62, LAMB2, APH1A,
PLEKHM2, SYNGAP1, FGFR1, SCAP, HIRA, TBC1D9B, AP2A2, RAD23B, TNRC18, NDST1, ANO6, TBC1D2B, CCAR2, MAML1, ORMDL3, NACC1, SUPT6H, LZTS2, EVC, PLXND1, ADAR, B4GALT5, RGP1, PDGFRB, LONP1,
INPPL1, DENND5A, COL16A1, FBXL19, GANAB, SELENON, SMARCD1, ARAP1, ATRN, CHD4, ECPAS, KDM4B, PLCB3, STAT3, HNRNPUL1, ABCA2, HDGF, STRN4, HNRNPUL2-BSCL2, RP11-1212A22.1, LEMD2, GIGYF1, POLR1A, VAV2, SLC6A6,
NEURL4, BTBD2, SPINDOC, CTNNA1, PRRC2B, NELFB, AP2A1, NOP53, DVL3, H6PD, TCF3, CROCC, SRRM2, LSM14B, PPP1R9B, ARHGAP35, PTPRU, NUCB1, PRR12, CNTNAP1, ZNF687, RABL6, KMT2B, HTT, THBS2,
GRAMD4, CASC3, SEC16A, EIF4B, LAMC1, NFE2L1, USF2, HDAC7, ITM2C, CUL7, HUWE1, ATP8B2, CTIF, BAHD1, CPSF1, ZBTB12, ZFAND3, KDM5C, DGCR2, SNRNP200, ZSWIM8, NCK2, PKN1, LAMP1, ATXN2L,
NOP9, PHF13, MPRIP, UNC119B, TMEM259, TBKBP1, MGRN1, MAST2, BAHCC1, ARFGAP1, CIC, TAOK2, AKT2, FAM193B, KANK2, AC138969.4, ARHGEF2, MTOR, PI4KA, LENG8, GTF2I, DGKZ, ABR, NLGN2, TRAPPC10,
PGGHG, DDX17, MLEC, GTF3C1, U2AF2, ISY1-RAB43, PIP5K1A, USP20, IQSEC1, RXRA, SYDE1, DNAJB2, SF1, SLC41A1, TMEM94, HNRNPL, MYO18A, ZBTB7B, EPHB4, ADAM33, ANAPC2, CEP170B, MYO9B, KMT2D, SLC12A4,
DHX37, HSPG2, TEAD2, FBLN2, ZZEF1, GNAS, HERC2, CTDSP1, EP300, FKBP8, PKD1P6, PHRF1, ARAP3, GNA12, PRX, EVL, ATXN1L, XPO6, KDM4A, SH2B1, ARHGEF40, ZFYVE9, WDR6, NBEAL2, ZNF740,
ARHGEF5, RARA, RBM15B, HCFC1, PRKCSH, TRIM28, MYH10, PTPA, FAM20C, TNS2, BCL9L, SKI, PTPRM, C1RL, GAA, MYO1C, CHD8, SIK3, ILRUN, MCM3AP, TLE5, ADCY6, GPR176, PLXNB2, ZNF646
